Pathway: Selenoamino Acid Metabolism
Species: Homo sapiens
Database: PathWhiz, Enrichment Map gene sets
Identifier: PW000007

Genes (12):
AHCY, CBS, CTH, GGT1, MARS1, MAT2A, MAT2B, METTL6, PAPSS1, SCLY, SEPHS2, SLC39A8
